# GOMF_CHLORIDE_TRANSMEMBRANE_TRANSPORTER_ACTIVITY

Organism: Homo sapiens
Source: MSigDB 2026.2.Hs, GO molecular function

chloride transmembrane transporter activity

Members (112):
- ANO1 (anoctamin 1)
- ANO10 (anoctamin 10)
- ANO2 (anoctamin 2)
- ANO3 (anoctamin 3)
- ANO4 (anoctamin 4)
- ANO5 (anoctamin 5)
- ANO6 (anoctamin 6)
- ANO7 (anoctamin 7)
- ANO8 (anoctamin 8)
- ANO9 (anoctamin 9)
- APOL1 (apolipoprotein L1)
- AQP6 (aquaporin 6)
- BEST1 (bestrophin 1)
- BEST2 (bestrophin 2)
- BEST3 (bestrophin 3)
- BEST4 (bestrophin 4)
- BSND (barttin CLCNK type accessory subunit beta)
- CFTR (CF transmembrane conductance regulator)
- CHGB (chromogranin B)
- CLCA1 (chloride channel accessory 1)
- CLCA2 (chloride channel accessory 2)
- CLCA4 (chloride channel accessory 4)
- CLCC1 (chloride channel CLIC like 1)
- CLCN1 (chloride voltage-gated channel 1)
- CLCN2 (chloride voltage-gated channel 2)
- CLCN3 (Cl-/H+ antiporter 3)
- CLCN4 (Cl-/H+ antiporter 4)
- CLCN5 (Cl-/H+ antiporter 5)
- CLCN6 (Cl-/H+ antiporter 6)
- CLCN7 (Cl-/H+ antiporter 7)
- CLCNKA (chloride voltage-gated channel Ka)
- CLCNKB (chloride voltage-gated channel Kb)
- CLIC1 (CLIC family member 1)
- CLIC2 (CLIC family member 2)
- CLIC3 (CLIC family member 3)
- CLIC4 (CLIC family member 4)
- CLIC6 (CLIC family member 6)
- FXYD3 (FXYD domain containing ion transport regulator 3)
- GABRA1 (gamma-aminobutyric acid type A receptor subunit alpha1)
- GABRA2 (gamma-aminobutyric acid type A receptor subunit alpha2)
- GABRA3 (gamma-aminobutyric acid type A receptor subunit alpha3)
- GABRA5 (gamma-aminobutyric acid type A receptor subunit alpha5)
- GABRB1 (gamma-aminobutyric acid type A receptor subunit beta1)
- GABRB2 (gamma-aminobutyric acid type A receptor subunit beta2)
- GABRB3 (gamma-aminobutyric acid type A receptor subunit beta3)
- GABRD (gamma-aminobutyric acid type A receptor subunit delta)
- GABRE (gamma-aminobutyric acid type A receptor subunit epsilon)
- GABRG2 (gamma-aminobutyric acid type A receptor subunit gamma2)
- GABRG3 (gamma-aminobutyric acid type A receptor subunit gamma3)
- GABRP (gamma-aminobutyric acid type A receptor subunit pi)
- GABRQ (gamma-aminobutyric acid type A receptor subunit theta)
- GABRR1 (gamma-aminobutyric acid type A receptor subunit rho1)
- GABRR2 (gamma-aminobutyric acid type A receptor subunit rho2)
- GABRR3 (gamma-aminobutyric acid type A receptor subunit rho3)
- GLRA1 (glycine receptor alpha 1)
- GLRA2 (glycine receptor alpha 2)
- GLRA3 (glycine receptor alpha 3)
- GLRB (glycine receptor beta)
- MFSD8 (major facilitator superfamily domain containing 8)
- OCA2 (OCA2 melanosomal transmembrane protein)
- PACC1 (proton activated chloride channel 1)
- SLC12A1 (solute carrier family 12 member 1)
- SLC12A2 (solute carrier family 12 member 2)
- SLC12A3 (solute carrier family 12 member 3)
- SLC12A4 (solute carrier family 12 member 4)
- SLC12A5 (solute carrier family 12 member 5)
- SLC12A6 (solute carrier family 12 member 6)
- SLC12A7 (solute carrier family 12 member 7)
- SLC12A8 (solute carrier family 12 member 8)
- SLC12A9 (solute carrier family 12 member 9)
- SLC17A6 (solute carrier family 17 member 6)
- SLC17A7 (solute carrier family 17 member 7)
- SLC17A8 (solute carrier family 17 member 8)
- SLC18A1 (solute carrier family 18 member A1)
- SLC18A2 (solute carrier family 18 member A2)
- SLC1A1 (solute carrier family 1 member 1)
- SLC1A4 (solute carrier family 1 member 4)
- SLC1A7 (solute carrier family 1 member 7)
- SLC22A1 (solute carrier family 22 member 1)
- SLC25A14 (solute carrier family 25 member 14)
- SLC25A27 (solute carrier family 25 member 27)
- SLC26A1 (solute carrier family 26 member 1)
- SLC26A10P (solute carrier family 26 member 10, pseudogene)
- SLC26A11 (solute carrier family 26 member 11)
- SLC26A2 (solute carrier family 26 member 2)
- SLC26A3 (solute carrier family 26 member 3)
- SLC26A4 (solute carrier family 26 member 4)
- SLC26A5 (solute carrier family 26 member 5)
- SLC26A6 (solute carrier family 26 member 6)
- SLC26A7 (solute carrier family 26 member 7)
- SLC26A8 (solute carrier family 26 member 8)
- SLC26A9 (solute carrier family 26 member 9)
- SLC4A1 (solute carrier family 4 member 1 (Diego blood group))
- SLC4A10 (solute carrier family 4 member 10)
- SLC4A2 (solute carrier family 4 member 2)
- SLC4A3 (solute carrier family 4 member 3)
- SLC4A8 (solute carrier family 4 member 8)
- SLC4A9 (solute carrier family 4 member 9)
- SLC6A1 (solute carrier family 6 member 1)
- SLC6A11 (solute carrier family 6 member 11)
- SLC6A12 (solute carrier family 6 member 12)
- SLC6A13 (solute carrier family 6 member 13)
- SLC6A2 (solute carrier family 6 member 2)
- SLC6A3 (solute carrier family 6 member 3)
- SLC6A4 (solute carrier family 6 member 4)
- SLC6A6 (solute carrier family 6 member 6)
- SLC6A8 (solute carrier family 6 member 8)
- TMC4 (transmembrane channel like 4)
- TTYH1 (tweety family member 1)
- TTYH2 (tweety family member 2)
- TTYH3 (tweety family member 3)
- UCP2 (uncoupling protein 2)

Exact source: GO:0015108
